Atf6 (activating transcription factor 6)
Mus musculus, TFLink, small- and large-scale evidence

Targets (3):
- Hspa5 (heat shock protein family A (Hsp70) member 5)
- Atp2a2 (ATPase, Ca++ transporting, cardiac muscle, slow twitch 2)
- Wbp1 (WW domain binding protein 1)
